Set: PMC7228650 F2
Species: Homo sapiens
Database: Enrichr library PFOCR Pathways 2023
Study: PMC7228650
Set type: genes read from a pathway figure of a published paper
Resource: https://pfocr.wikipathways.org/

Genes (15):
APC, CDH1, EGF, EGFR, HIF1A, LRP5, MMP7, MYC, PDCD4, PLP2, PTEN, RASA1, SMAD2, SMAD3, SMAD4
